microRNA set: GIMAP1
Species: Homo sapiens
Database: miEAA, miRTarBase mature

microRNAs (11):
hsa-miR-3689a-5p, hsa-miR-3689b-5p, hsa-miR-3689e, hsa-miR-3689f, hsa-miR-4494, hsa-miR-4517, hsa-miR-548c-3p, hsa-miR-574-5p, hsa-miR-6818-5p, hsa-miR-6867-5p, hsa-miR-892a
